# GTPase binding (GO:0051020)

Organism: Caenorhabditis elegans
Source: WormEnrichr library GO Molecular Function GeneRIF
Set type: genes linked to the term through PubMed papers that mention both

Genes (92):
rho-1 lin-45 ksr-1 unc-73 mut-16 arl-13 tbc-2 arl-3 unc-116 gdi-1 lrk-1 nrf-5 ran-1 bmk-1 ccm-3 par-6 nphp-2 sec-10 nca-2 ina-1 madd-3 sar-1 mtcu-1 mttu-1 ndc-80
rab-28 gbb-1 aex-3 dma-1 amx-2 nduf-7 mrck-1 let-99 lat-1 arl-8 mtcu-2 unc-119 ani-1 haf-4 rab-11.1 vab-1 vps-34 unc-104 mig-39 eri-1 rpm-1 rab-5 sid-3 mig-2 ral-1
act-1 vps-33.2 chdp-1 rab-3 amph-1 noah-2 sorf-1 sorf-2 ctbp-1 haf-9 csr-1 rei-1 snt-1 ngp-1 grk-2 par-3 nlp-12 dat-1 dop-3 unc-108 atg-9 spd-1 cnt-1 unc-6 let-502
cccp-1 spv-1 mom-5 unc-5 cdc-42 vps-33.1 cls-1 gop-1 gpa-3 crml-1 unc-40 pat-2 rhgf-2 rab-10 cyk-4 ced-7 ced-10
